# BIOCARTA_SAM68_PATHWAY

Organism: Homo sapiens
Source: MSigDB C2, Enrichment Map gene sets

Genes (5):
- CDK1 (cyclin dependent kinase 1)
- HRAS (HRas proto-oncogene, GTPase)
- KHDRBS1 (KH RNA binding domain containing, signal transduction associated 1)
- MAPK1 (mitogen-activated protein kinase 1)
- MAPK3 (mitogen-activated protein kinase 3)
